GO term: response to toxic substance
Species: Mus musculus
Database: Gene Ontology annotations
Description: Any process that results in a change in state or activity of a cell or an organism (in terms of movement, secretion, enzyme production, gene expression, etc.) as a result of a toxic stimulus.
Identifier: GO:0009636
Parent terms: is a response to chemical
Child terms with annotated genes: response to herbicide (6); response to mycotoxin (4); response to insecticide (10); response to fungicide (4); cellular response to toxic substance (138); detoxification (156)
Aspect: biological process
Evidence codes: IBA biological aspect of ancestor; IDA direct assay; IEA electronic annotation; IGI genetic interaction; IMP mutant phenotype; ISO sequence orthology; ISS sequence or structural similarity; TAS traceable author statement

Genes annotated directly (43):
- Wapl (WAPL cohesin release factor): acts upstream of or within, IDA PMID:15620708
- Ercc6 (excision repair cross-complementing rodent repair deficiency, complementation group 6): acts upstream of or within, IMP PMID:11408355
- Pon3 (paraoxonase 3): involved in, IBA
- Ddc (dopa decarboxylase): acts upstream of or within, IDA PMID:7904615
- Htr1d (5-hydroxytryptamine (serotonin) receptor 1D): acts upstream of or within, IDA PMID:1557407
- Abcg2 (ATP binding cassette subfamily G member 2 (Junior blood group)): acts upstream of or within, IGI with Abcb1b, Abcb1a (occurs in ovary; has input cyclophosphamide) PMID:28216407; IMP (occurs in liver) PMID:31555729; IMP PMID:33171190
- Cyp1a1 (cytochrome P450, family 1, subfamily a, polypeptide 1): acts upstream of or within, IMP PMID:16377763
- Arnt (aryl hydrocarbon receptor nuclear translocator): acts upstream of or within, TAS PMID:11025203
- Gabrb1 (gamma-aminobutyric acid type A receptor subunit beta 1): involved in, ISO; IEA
- Slc18a2 (solute carrier family 18 (vesicular monoamine), member 2): acts upstream of or within, IMP PMID:9275230
- Gucy2c (guanylate cyclase 2c): acts upstream of or within, IMP PMID:9294128
- Gstp1 (glutathione S-transferase, pi 1): involved in, ISS
- Cyp1b1 (cytochrome P450, family 1, subfamily b, polypeptide 1): acts upstream of or within, IMP PMID:16377763
- Bcl2 (B cell leukemia/lymphoma 2): acts upstream of or within, IMP PMID:10602483; ISO PMID:16717086 | involved in, IEA; ISO
- Bax (BCL2-associated X protein): acts upstream of or within, IMP PMID:9454845 | involved in, IEA; ISO
- Scn8a (sodium channel, voltage-gated, type VIII, alpha): acts upstream of or within, IDA PMID:16029194
- Gpx1 (glutathione peroxidase 1): acts upstream of or within, IMP PMID:10627575
- Cnp (2',3'-cyclic nucleotide 3' phosphodiesterase): acts upstream of or within, IDA PMID:20578039
- Pon1 (paraoxonase 1): acts upstream of or within, IMP PMID:9685159 | involved in, IBA; IEA; ISO
- Nupr1 (nuclear protein transcription regulator 1): acts upstream of or within, IMP PMID:14660681
- Scn11a (sodium channel, voltage-gated, type XI, alpha): involved in, IMP PMID:18096591
- Ttpa (tocopherol (alpha) transfer protein): involved in, IMP PMID:19923370
- Scn9a (sodium channel, voltage-gated, type IX, alpha): acts upstream of or within, IDA PMID:16029194
- Gjc2 (gap junction protein, gamma 2): acts upstream of or within, IDA PMID:20578039
- Blmh (bleomycin hydrolase): acts upstream of or within, IMP PMID:10200322 | involved in, IBA
- Slco1b2 (solute carrier organic anion transporter family, member 1b2): acts upstream of or within, IMP (occurs in hepatocyte) PMID:18296417; IMP PMID:29337310
- Slc23a1 (solute carrier family 23 (nucleobase transporters), member 1): involved in, ISS; IEA; ISO
- Ccl3 (C-C motif chemokine ligand 3): involved in, ISS
- Pon2 (paraoxonase 2): involved in, IBA
- Ugt1a1 (UDP glucuronosyltransferase 1 family, polypeptide A1): acts upstream of or within, IMP PMID:33961837
- Abcb1b (ATP-binding cassette, sub-family B member 1B): acts upstream of or within, IGI with Abcg2, Abcb1a (occurs in ovary; has input cyclophosphamide) PMID:28216407
- Abcc1 (ATP-binding cassette, sub-family C member 1): acts upstream of or within, IMP (occurs in embryonic fibroblast) PMID:16458308
- Comt (catechol-O-methyltransferase): acts upstream of or within, IMP PMID:24591155
- Abcb1a (ATP-binding cassette, sub-family B member 1A): acts upstream of or within, IGI with Abcg2, Abcb1b (occurs in ovary; has input cyclophosphamide) PMID:28216407; IMP PMID:33171190
- Xpa (xeroderma pigmentosum, complementation group A): acts upstream of or within, IMP PMID:11408355
- Col6a1 (collagen, type VI, alpha 1): acts upstream of or within, IMP PMID:23437220
- Ces1d (carboxylesterase 1D): involved in, TAS PMID:10518925
- Fas (Fas cell surface death receptor): acts upstream of or within, IMP PMID:8557033 | involved in, IEA
- Arnt2 (aryl hydrocarbon receptor nuclear translocator 2): involved in, TAS PMID:12502753
- Fmc1 (formation of mitochondrial complex V assembly factor 1): acts upstream of or within, IMP PMID:29371327; IMP PMID:38693257
- Abcc2 (ATP-binding cassette, sub-family C member 2): acts upstream of or within, IDA (occurs in renal tubule) PMID:20060011; IMP (occurs in renal tubule) PMID:20060011; IMP PMID:33171190
- Cyp2f2 (cytochrome P450, family 2, subfamily f, polypeptide 2): acts upstream of or within, IMP PMID:16876762
- Mbp (myelin basic protein): acts upstream of or within, IDA PMID:20578039

Genes annotated directly: involved in, IEA (26):
Adamts13, Alad, Ass1, Atf4, Cat, Ccnb1, Cdk1, Cldn1, Cps1, Cst3, Dhx15, Dnmt3a, Drd2, Fos, Hspa9, Kcnc1, Lcn2, Mdm2, mt-Cytb, Nefl, Penk, Prkcg, Rad51, Scfd1, Slc19a1,
Star

Genes annotated directly: involved in, ISO (8):
- Ahr (aryl-hydrocarbon receptor)
- Dhrs2 (dehydrogenase/reductase member 2)
- Eif2ak2 (eukaryotic translation initiation factor 2-alpha kinase 2)
- Gria1 (glutamate receptor, ionotropic, AMPA1 (alpha 1))
- Mapk1 (mitogen-activated protein kinase 1)
- Mapk3 (mitogen-activated protein kinase 3)
- Slc6a1 (solute carrier family 6 (neurotransmitter transporter, GABA), member 1)
- Slc6a14 (solute carrier family 6 (neurotransmitter transporter), member 14)

Genes annotated directly: involved in, IEA; ISO (5):
Slc6a4, Slc30a4, Trpm6, Ccl5, Slc7a11

Further genes annotated to more specific terms (171):
Aadac, Abcb6, Abcg3, Abtb2, Adh4, Adh5, Adk, Aifm2, Akr1a1, Akr7a5, Alas1, Aldh1a1, Aldh1a7, Aldh2, Aldh3a1, Alox5ap, Ambp, Apoa4, Apoe, Apom, Aqp8, Aqp9, Atp7a, Atp7b, Bak1,
Ccs, Cers1, Ces2a, Ces2b, Ces2c, Ces2e, Ces2f, Ces2g, Ces2h, Clic1, Clybl, Cp, Cpox, Cygb, Duox2, Edn1, Ednra, Epx, Esd, Fabp1, Fancc, Gatd1, Glo1, Gpx2, Gpx3,
Gpx4, Gpx5, Gpx6, Gpx7, Gpx8, Gsr, Gsta1, Gsta2, Gsta3, Gsta5, Gstk1, Gstm5, Gstm7, Gsto1, Gsto2, Gstp2, Gstp3, Gstt1, Gstt2, Gstz1, Hagh, Haghl, Hba-a1, Hbb-b1, Hbb-b2,
Hbb-bh2, Hif1a, Htra2, Inhbb, Kcnc2, Kdm5b, Kdm6b, Lancl1, Lpo, Ltc4s, Map1b, Mapda, Mb, Mgst1, Mgst2, Mgst3, Mpo, Mt1, Mt2, Mt3, Mt4, Mtarc1, Mtarc2, Muc2, Nfe2l2,
Nnt, Nos3, Nqo1, Nr4a2, Nxn, Oprd1, Oscp1, Park7, Pcsk1n, Pgp, Pim1, Pink1, Pnkd, Ppp1r9a, Prdx1, Prdx2, Prdx3, Prdx4, Prdx5, Prdx6, Prdx6b, Prkce, Prkn, Prxl2a, Ptges,
Ptgs1, Ptgs2, Pxdn, Rab29, Rab40b, Ralbp1, Rdh11, Rdh12, Scn1b, Scn2b, Scn3a, Selenos, Selenot, Sesn1, Sesn2, Slc11a1, Slc17a3, Slc22a1, Slc22a2, Slc22a3, Slc29a4, Slc30a1, Slc30a10, Slc30a3, Slc39a8,
Slc47a1, Slc47a2, Slc67a1, Sod1, Sod2, Sod3, Srxn1, Sucla2, Suclg1, Tpo, Trp53inp1, Trpa1, Tst, Txn1, Txndc17, Txndc2, Txnrd1, Txnrd2, Txnrd3, Ubiad1, Upk3bl
